cellular response to epidermal growth factor stimulus
Mus musculus, miEAA, miRPathDB GO Biological process mature

microRNAs (12):
mmu-miR-135a-5p, mmu-miR-135b-5p, mmu-miR-23a-3p, mmu-miR-23b-3p, mmu-miR-34a-5p, mmu-miR-34c-5p, mmu-miR-449a-5p, mmu-miR-449b, mmu-miR-449c-5p, mmu-miR-511-5p, mmu-miR-532-5p, mmu-miR-582-5p
